Gene list: Adult Hodgkin Lymphoma
Species: Homo sapiens
Database: Harmonizome dataset DisGeNET Gene-Disease Associations
Link: https://www.disgenet.org/browser/0/1/0/C0220597
Set type: disease
Association: gene-disease associations curated from genetic association studies
Measurement: genetic association by data aggregation from genome-wide association and other genetic association studies

Genes (374):
MTOR, FOXP1, KLRK1, CNR1, POT1, DICER1, MSX1, AICDA, UCP1, ISYNA1, SNAP25, GSTK1, E2F3, SMUG1, IL2, BLMH, CXCL10, SSX1, ALMS1, CD38, IRF5, MAPK7, B3GAT1, GSTM1, GLRX3,
HERPUD1, FUT4, FKBP4, BRAF, BRD2, CXCR4, KRT20, EGR1, CSF1, CCL11, CCL22, MIB1, HPGDS, XRCC1, MSC, ITGAL, MBD2, SATB1, IL13, DAPK2, ISL1, MCM3AP, PSMB9, ZHX2, PTPN11,
MAP3K7, GEM, IL6, CALR, PTPRC, HDAC6, TARP, MYD88, RABGEF1, NAPRT, NFKB1, JAK2, OTX2, ELF3, HAVCR2, SIX1, PAX5, SEPTIN2, SELL, IGL, SOAT1, COMMD3-BMI1, CDK4, HTT, IL4,
KLRC4-KLRK1, TIGIT, HFE, HBB, STAT5A, ESR2, CD34, GRM5, TLR9, CYP2C9, MRTFA, SSX2B, UGT1A1, VDR, SERPINA5, PPP1R1A, RTEL1, STAT5B, SIRT6, PSIP1, CD27, POU2F2, HARS1, BCL2, CD28,
FOXD1, KDM4C, IRF4, GATA3, NFKB2, GSTT1, RYBP, TNFAIP3, ACSBG1, CD274, XIAP, SERPINE1, CFLAR, TGFB1, BMI1, TBC1D9, DPP4, CCN2, CTNNB1, CHEK2, MET, KIR3DS1, PIK3CG, RGS6, FAS,
HDAC10, BCL2L11, CYB5B, GSTP1, HLA-DOA, CXCR3, MARCHF10, NPAT, ATR, ATM, ANP32B, ETS1, AGO2, CCL4, CCL17, KDR, CALCR, CCR5, ARR3, IGH, TNFRSF1B, ZAP70, FOXC1, BATF3, SDC1,
MTHFD2, RASSF1, CCL3, WNT5A, FCER2, PIK3CD, LGALS9, IL5, NLRP2, MAL, MAPK3, KDM6B, OPCML, TNF, PTGS2, ASCC1, HDAC1, HDAC9, SLC27A4, ZHX1, PRSS3, NKX2-2, CCL4L1, RAPH1, DRAM2,
MLH1, DLEC1, TLR4, KIR2DS1, TNFRSF17, KIT, IKBKE, ADAM10, PTPN1, EBF1, NFKBIE, CHEK1, PDCD1, PDLIM7, TNFSF13B, SH2D1A, PRAME, CD58, CD83, SLCO6A1, MS4A1, ATN1, IFNA2, TNFSF8, SOX1,
BIRC3, FGFR2, KIR3DL2, XPO1, NAMPT, BTK, HLA-DQB1, ABCB1, SCT, BCL6, TRIM13, HABP4, KIR3DL1, CADM1, XBP1, MICA, ALOX15, BCR, CYP4Z1, TNFSF13, RING1, SRSF5, MDM2, TSLP, MEFV,
ALK, MT-CO2, TRAF1, DECR1, XPO5, CCL5, TERT, ARHGDIB, PRDX5, CDKN1A, PIK3CB, CD163, DCC, FOXO1, FCGR3B, PML, TNFRSF4, CD68, RANGAP1, HLA-DPB1, TP53, NBN, CCR7, MNX1, IL3,
PRKAR1A, FGF2, CD63, MKI67, DDR1, PIK3R1, SSX2, ACE, SPI1, CXCL12, SOCS1, IL10RA, HAMP, SPG7, MMP9, FHIT, ICAM1, TNFSF4, CXADR, FCGR3A, GFER, CHRDL1, CD40, STAT6, AKT1,
CTLA4, RAP1A, MTX1, POU2AF1, ACTB, CCL8, ERBB2, SERPING1, HLA-G, RBM45, FCRL4, CCL4L2, SLC22A2, CDKN2A, PROM1, RASGRP1, RHOH, REL, CXCL16, TERF2IP, CDC25C, VEGFC, NINL, IL3RA, ARHGEF7,
MBTPS2, UQCC2, SLN, JAK1, TRIM33, PTPN2, SLC6A8, HLX, STAT1, MGMT, PIK3CA, IL17A, CASR, TGFBR2, GTF2H4, TNFRSF8, KLHDC8B, FOXN3, IGK, BIRC5, UBE2C, STAT3, IL31, CR2, NR1I3,
RELB, TRAF3, MORC4, HOXB9, IGF1, NPM1, GRM1, GSTA1, LGALS1, CBFA2T3, IL13RA2, MC1R, IL12B, DEDD, CSF3, PIM1, IL4R, NOTCH1, IL10, TCF3, PDCD1LG2, TP73, TRG, HLA-DRB1, CCR4,
GH1, SPIB, EPHA3, PDE5A, E2F6, CD99, NFKBIA, CD79B, IL7, IFNG, GLIS2, HLA-A, CCR3, CD70, STMN1, PRDM1, MRC1, HGS, EPO, CD19, MYC, PMP22, TNFRSF9, HDAC11
